Gene list: PMC9054482-1498053.f1.docx-3-ETV6 ETV6
Species: Homo sapiens
Database: Enrichr library Rummagene transcription factors
Study: PMC9054482
Set type: gene sets mined from supplementary tables of open-access papers
Resource: https://rummagene.com/

Genes (41):
FANCA GSTM4 FOXP1 FANCF FLT4 GNA11 FH GSTM1 FRG1 FGFR4 GRIN2A GRM3 GRM8 GNAS FGFR3 FGF19 EZH2 FLCN GATA3 FOXA1 GSTM5 EXT2 GATA6 FAT1 FANCG
GATA4 EWSR1 FANCD2 FBXW7 FLT3 FGFR1 FANCC FANCE FANCM GATA1 FGFR2 GNAQ GATA2 FANCL FANCI EXT1
